cis-Caffeic acid
Homo sapiens, DSigDB

Evidence: PubChem bioassay activity

Targets (1):
- EHMT2 (euchromatic histone lysine methyltransferase 2): Potency 2.5119 uM
